GO term: methylglyoxal biosynthetic process
Species: Bos taurus
Database: Gene Ontology annotations
Description: The chemical reactions and pathways resulting in the formation of methylglyoxal, CH3-CO-CHO, the aldehyde of pyruvic acid.
Identifier: GO:0019242
Synonyms: methylglyoxal anabolism; methylglyoxal biosynthesis; methylglyoxal formation; methylglyoxal synthesis
Parent terms: is a methylglyoxal metabolic process; is a ketone biosynthetic process; is a aldehyde biosynthetic process
Aspect: biological process
Evidence codes: ISS sequence or structural similarity

Genes annotated directly (1):
- TPI1 (triosephosphate isomerase 1): involved in, ISS
